# TCF4 (transcription factor 4)

Organism: Homo sapiens
Source: LncTarD

Positively regulated targets (1):
- LINC01705 (long independently transcribed non-coding RNA 1705): Vitreoretinopathy, interact with protein, epithelial to mesenchymal transition(+); PMID 33664479
